Phenotype: testicular atrophy
Species: Mus musculus
Database: Mouse Genome Informatics, Mammalian Phenotype annotations of single-gene genotypes
Description: acquired diminution of the size of the testis associated with wasting as from death and reabsorption of cells, diminished cellular proliferation, decreased cellular volume, pressure, ischemia, malnutrition, reduced function or malfunction, or hormonal changes
Identifier: MP:0003205
Synonyms: testis atrophy
Parent terms: is a small testis

Genes whose perturbation gives this phenotype (61):
- Kif18a (kinesin family member 18A): Kif18a<tm1Zgwg>/Kif18a<tm1Zgwg> PMID:20981276
- Pex7 (peroxisomal biogenesis factor 7): Pex7<tm1Rjaw>/Pex7<tm1Rjaw> PMID:12915479
- Hprt1 (hypoxanthine phosphoribosyltransferase 1): Hprt1<tm1Detl>/Y PMID:9413985
- Lancl1 (LanC (bacterial lantibiotic synthetase component C)-like 1): Lancl1<tm1.1Pfw>/Lancl1<tm1.1Pfw> PMID:35469022
- Ccne2 (cyclin E2): Ccne2<tm1Pisc>/Ccne2<tm1Pisc> PMID:12941272
- Tdrd12 (tudor domain containing 12): Tdrd12<tm1Yam>/Tdrd12<tm1Yam> PMID:24067652
- Ythdc2 (YTH domain containing 2): Ythdc2<em1Embrp>/Ythdc2<em1Embrp> PMID:29033321; Ythdc2<em2Embrp>/Ythdc2<em2Embrp> PMID:29033321
- Piwil2 (piwi-like RNA-mediated gene silencing 2): Piwil2<tm1.1Doca>/Piwil2<tm1.1Doca> PMID:22020280
- Zc3hc1 (zinc finger, C3HC type 1): Zc3hc1<tm1.2Jduy>/Zc3hc1<tm1.2Jduy> PMID:22696294
- Mcph1 (microcephaly, primary autosomal recessive 1): Mcph1<tm1.1Zqw>/Mcph1<tm1.1Zqw> PMID:21947081
- Cyct (cytochrome c, testis): Cyct<tm1Jlm>/Cyct<tm1Jlm> PMID:12101247
- Polg (polymerase (DNA directed), gamma): Polg<tm1Prol>/Polg<tm1Prol> PMID:16020738
- H3f4 (H3.4 histone, cluster member): H3f4<em1Aha>/H3f4<em1Aha> PMID:39624989
- Cks2 (CDC28 protein kinase regulatory subunit 2): Cks2<tm1Sir>/Cks2<tm1Sir> PMID:12714746
- Rnf138 (ring finger protein 138): Rnf138<tm1.1Lwan>/Rnf138<tm1.1Lwan> PMID:28518149
- Smyd4 (SET and MYND domain containing 4): Smyd4<tm1a(EUCOMM)Wtsi>/Smyd4<tm1a(EUCOMM)Wtsi> PMID:24652767
- Rad50 (RAD50 double strand break repair protein): Rad50<tm4.1Jpt>/Rad50<+> PMID:24532689
- Cdkn2d (cyclin dependent kinase inhibitor 2D): Cdkn2d<tm1Maro>/Cdkn2d<tm1Maro> PMID:10594039
- Rapgef6 (Rap guanine nucleotide exchange factor (GEF) 6): Rapgef6<tm1.1Tkat>/Rapgef6<tm1.1Tkat> PMID:24491570
- Agtpbp1 (ATP/GTP binding protein 1): Agtpbp1<pcd-6J>/Agtpbp1<pcd-6J>
- Rnf168 (ring finger protein 168): Rnf168<Gt(156B6)Cmhd>/Rnf168<Gt(156B6)Cmhd> PMID:21552324; Rnf168<Gt(405F11)Cmhd>/Rnf168<Gt(405F11)Cmhd> PMID:21552324
- Ar (androgen receptor): Ar<tm4(AR)Dmr>/Y PMID:16400023
- Spdya (speedy/RINGO cell cycle regulator family, member A): Spdya<tm1.1Klad>/Spdya<tm1.1Klad> PMID:28031483
- E2f1 (E2F transcription factor 1): E2f1<tm1Meg>/E2f1<tm1Meg> PMID:8653790; E2f1<tm1Njd>/E2f1<tm1Njd> PMID:8653789
- Lrat (lecithin-retinol acyltransferase (phosphatidylcholine-retinol-O-acyltransferase)): Lrat<tm1Log>/Lrat<tm1Log> PMID:16174770
- Esr1 (estrogen receptor 1 (alpha)): Esr1<tm5.1Ksk>/Esr1<tm5.1Ksk> PMID:29122548
- Cdk2 (cyclin dependent kinase 2): Cdk2<tm1Sgo>/Cdk2<tm1Sgo> PMID:12923533; Cdk2<tm1.1Jro>/Cdk2<+> PMID:22331465
- Spocd1 (SPOC domain containing 1): Spocd1<em1Doca>/Spocd1<em1Doca> PMID:32674113
- Tdrkh (tudor and KH domain containing protein): Tdrkh<tm1.2Hfl>/Tdrkh<tm1.2Hfl> PMID:23714778
- Zbtb16 (zinc finger and BTB domain containing 16): Zbtb16<tm1Ppp>/Zbtb16<tm1Ppp> PMID:15156143
- Pax8 (paired box 8): Pax8<tm1Pgr>/Pax8<tm1Pgr> PMID:17210747
- Tinf2 (Terf1 (TRF1)-interacting nuclear factor 2): Tinf2<tm2.2Tdl>/Tinf2<+> PMID:24449270
- Helq (helicase, POLQ-like): Helq<Gt(RRF112)Byg>/Helq<Gt(RRF112)Byg> PMID:24005329
- Terc (telomerase RNA component): Terc<tm1Rdp>/Terc<tm1Rdp> PMID:17360455
- Celsr1 (cadherin, EGF LAG seven-pass G-type receptor 1): Celsr1<ctb-2J>/Celsr1<ctb-2J>; Celsr1<ctb>/Celsr1<ctb>
- Fancc (Fanconi anemia, complementation group C): Fancc<tm1Mab>/Fancc<tm1Mab> PMID:8630504
- Tert (telomerase reverse transcriptase): Tert<tm1Rdp>/Tert<tm1Rdp> PMID:16651430; Tert<tm2.1Rdp>/Tert<tm2.1Rdp> PMID:21113150; Tert<tm3Rdp>/Tert<tm3Rdp> PMID:22341455
- Ptdss2 (phosphatidylserine synthase 2): Ptdss2<Gt(KST314)Byg>/Ptdss2<Gt(KST314)Byg> PMID:12361952
- Lgals3 (lectin, galactose binding, soluble 3): Lgals3<tm1Ftl>/Lgals3<tm1Ftl> PMID:33507326
- Pcyt1b (phosphate cytidylyltransferase 1, choline, beta isoform): Pcyt1b<tm1Mkar>/Y PMID:15143167
- Phf13 (PHD finger protein 13): Phf13<Gt(XB691)Byg>/Phf13<Gt(XB691)Byg> PMID:21852425
- Prokr2 (prokineticin receptor 2): Prokr2<tm1Api>/Prokr2<tm1Api> PMID:16537498
- Kl (klotho): Kl<kl>/Kl<kl> PMID:9363890
- Ubb (ubiquitin B): Ubb<tm1Rrk>/Ubb<tm1Rrk> PMID:18070917
- Mcm8 (minichromosome maintenance 8 homologous recombination repair factor): Mcm8<tm1.1Geno>/Mcm8<tm1.1Geno> PMID:22771120
- Brip1 (BRCA1 interacting protein C-terminal helicase 1): Brip1<Gt(RRI409)Byg>/Brip1<Gt(RRI409)Byg> PMID:26637282
- Hip1 (huntingtin interacting protein 1): Hip1<tm1Tsr>/Hip1<tm1Tsr> PMID:11604514
- Rfwd3 (ring finger and WD repeat domain 3): Rfwd3<tm1.1Dtch>/Rfwd3<tm1.1Dtch> PMID:28691929
- Gtf2i (general transcription factor II I): Gtf2i<tm1Vcam>/Gtf2i<tm1Vcam> PMID:20403157
- Dcun1d1 (defective in cullin neddylation 1 domain containing 1): Dcun1d1<Gt(RRR261)Byg>/Dcun1d1<Gt(RRR261)Byg> PMID:30653527
- Ddx4 (DEAD box helicase 4): Ddx4<tm1Tnc>/Ddx4<tm1Tnc> PMID:10766740
- Slc26a4 (solute carrier family 26, member 4): Slc26a4<pdsm>/Slc26a4<pdsm>
- Zfp42 (zinc finger protein 42): Zfp42<tm1.1Log>/Zfp42<tm1.1Log> PMID:21641340
- Prdx4 (peroxiredoxin 4): Prdx4<tm1.1Jufu>/Y PMID:19105792
- Rbm5 (RNA binding motif protein 5): Rbm5<sda>/Rbm5<sda> PMID:23935508
- Wwox (WW domain-containing oxidoreductase): Wwox<Gt(XG218)Byg>/Wwox<Gt(XG218)Byg> PMID:17823927
- Cdkn2a (cyclin dependent kinase inhibitor 2A): Cdkn2a<tm1Cjs>/Cdkn2a<tm1Cjs> PMID:19339492
- Sohlh2 (spermatogenesis and oogenesis specific basic helix-loop-helix 2): Sohlh2<tm1Miya>/Sohlh2<tm1Miya> PMID:19014927; Sohlh2<tm1Fkh>/Sohlh2<tm1Fkh> PMID:18339773
- Siglech (sialic acid binding Ig-like lectin H): Siglech<tm1.1Cfg>/Siglech<tm1.1Cfg> PMID:23118208
- Wdr48 (WD repeat domain 48): Wdr48<Gt(CSD197)Byg>/Wdr48<+> PMID:24001775
- Ptp4a2 (protein tyrosine phosphatase 4a2): Ptp4a2<Gt(AQ0673)Wtsi>/Ptp4a2<Gt(AQ0673)Wtsi> PMID:24371141
